microRNA set: L-glutamate import across plasma membrane
Species: Homo sapiens
Database: miEAA, miRPathDB GO Biological process mature

microRNAs (1):
hsa-miR-133a-3p
